cryptococcal meningitis
Homo sapiens, Rat Genome Database disease ontology annotations

A fungal meningitis that has material basis in Crypococcus fungal infection.

Identifier: DOID:0080159
Synonyms: cerebral cryptococcoses; Cerebral Cryptococcosis; Cryptococcal Meningitides; Granulomous Cerebral Cryptococcoses; Granulomous Cerebral Cryptococcosis; Toruloma
Parent terms: is a fungal meningitis; is a cryptococcosis
Evidence codes: IAGP association of genotype and phenotype; IEP expression pattern; ISO sequence orthology

Genes annotated directly (3):
- CD274 (CD274 molecule): treatment, IEP PMID:29058791
- MBL2 (mannose binding lectin 2): susceptibility, IAGP PMID:21592999
- PDCD1 (programmed cell death 1): treatment, IEP PMID:29058791; ISO PMID:29058791
